Disease: pontocerebellar hypoplasia type 9
Species: Rattus norvegicus
Database: Rat Genome Database disease ontology annotations
Description: A pontocerebellar hypoplasia that is characterized by progressive microcephaly, spasticity, seizure and brain atrophy, has material basis in autosomal recessive inheritance of mutation in the AMPD2 gene.
Identifier: DOID:0060278
Synonyms: PCH9
Parent terms: is a pontocerebellar hypoplasia
Evidence codes: ISO sequence orthology

Genes annotated directly (1):
- Ampd2 (adenosine monophosphate deaminase 2): ISO from OMIM; ISO from ClinVar PMID:23911318
